microRNA set: peptidyl-lysine acetylation
Species: Mus musculus
Database: miEAA, miRPathDB GO Biological process mature

microRNAs (2):
mmu-miR-3078-5p, mmu-miR-3086-3p
